Organism: Rattus norvegicus
Source: Gene Ontology annotations
Aspect: biological process
Evidence codes: IBA biological aspect of ancestor; ISO sequence orthology

Genes annotated directly (4):
- Clasp1 (cytoplasmic linker associated protein 1): acts upstream of or within, ISO
- Llgl1 (LLGL scribble cell polarity complex component 1): involved in, IBA
- Map4 (microtubule-associated protein 4): acts upstream of or within, ISO
- Spag5 (sperm associated antigen 5): acts upstream of or within, ISO

Further genes annotated to more specific terms (38):
Arhgef2 Bccip Ccdc66 Cdk5rap2 Cenpa Dctn1 Dynlt1 Enkd1 Fgf10 Gja1 Gpsm1 Gpsm2 Hdac3 Htt Inppl1 Itgb1 Kat5 Mapre1 Mcph1 Misp Mos Ndc80 Nde1 Ndel1 Nsfl1c
Numa1 Pafah1b1 Pax6 Pkhd1 Sapcd2 Ska1 Ska2 Ska3 Spdl1 Spry1 Spry2 Ubxn2b Zw10

GO term: establishment of spindle orientation
Any process that set the alignment of spindle relative to other cellular structures.
Identifier: GO:0051294
Synonyms: orienting of spindle; spindle orientation
Parent terms: is a establishment of spindle localization; part of establishment of cell polarity
Child terms with annotated genes: establishment of mitotic spindle orientation (34); establishment of meiotic spindle orientation (4)
